swollen spheroid cell during G0 to G1 transition
Schizosaccharomyces pombe, PomBase single-locus phenotype annotations

A cell morphology phenotype in which a cell is shaped in the form of a spheroid, and has a larger volume than normal, when the cell undergoes transition from G0 phase to G1. In spheroid cells, there is much less difference between the long and short axes of the cell than in wild type. Spheroid cells may shorter than normal, with approximately the same diameter as normal, or they may be enlarged.

Identifier: FYPO:0002943
Synonyms: enlarged volume spheroid cell during G0 to G1 transition; spheroid cell with increased cell volume during G0 to G1 transition; swollen rounded cell during G0 to G1 transition; swollen spheroid cell during cell cycle re-entry; swollen spheroid cell during cell quiescence to G1 transition; swollen spheroid cell during exit from cell quiescence
Parent terms: is a swollen spheroid cell

Genes whose perturbation gives this phenotype (1):
- klf1 (DNA-binding transcription factor, zf-fungal binuclear cluster type Klf1): klf1delta (deletion, microscopy) PMID:24167631
